Organism: Rattus norvegicus
Source: TransmiR v3, ChIP-seq

Level 1: binding at a predicted promoter (23):
rno-mir-3574, rno-mir-3084a-4, rno-mir-146b, rno-mir-1843a, rno-mir-3084a-2, rno-mir-632, rno-mir-208b, rno-mir-3084a-1, rno-mir-1956, rno-mir-6320, rno-mir-1949, rno-mir-26b, rno-mir-6215, rno-mir-208a, rno-let-7a-2, rno-mir-100, rno-mir-3569, rno-mir-125b-1, rno-mir-568, rno-mir-149, rno-mir-320, rno-mir-6334, rno-mir-760

Level 2: binding at a promoter supported by high-throughput data (34):
rno-mir-3572, rno-mir-125a, rno-mir-1839, rno-mir-350-2, rno-let-7d, rno-mir-301a, rno-mir-3120, rno-mir-28, rno-mir-143, rno-let-7e, rno-mir-21, rno-mir-423, rno-mir-3558, rno-mir-22, rno-mir-199a, rno-let-7a-1, rno-mir-6326, rno-mir-207, rno-mir-702, rno-let-7f-1, rno-mir-3064, rno-mir-186, rno-mir-1843b, rno-mir-872, rno-mir-140,
rno-mir-3084a, rno-mir-628, rno-mir-99b, rno-mir-345, rno-mir-145, rno-mir-7a-1, rno-mir-210, rno-let-7i, rno-mir-3068

Transcription factor: Brd4 (bromodomain containing 4)
